Organism: Homo sapiens
Source: LncTarD

Positively regulated targets (3):
- ABCB1 (ATP binding cassette subfamily B member 1): Osteosarcoma, chemoresistance(+); PMID 26408180
- FOXC2 (forkhead box C2): Osteosarcoma, interact with mRNA, chemoresistance(+); Gastric cancer, RNA stability;interact with protein, cell proliferation(+);cell migration(+);cell invasion(+); PMID 28323030, 34324140
- MMP2 (matrix metallopeptidase 2): Osteosarcoma, ceRNA(miR-3182), cancer progression(+); PMID 28750740

Regulator (lncRNA or gene): FOXC2-AS1 (FOXC2 antisense RNA 1)
